Organism: Homo sapiens
Source: DoRothEA, low-confidence levels D and E
Confidence scale: A (highest, curated) to E (lowest, predicted from motifs or co-expression)

Confidence D, negative mode of regulation (2):
- ZEB1 (zinc finger E-box binding homeobox 1)
- ZEB2 (zinc finger E-box binding homeobox 2)

Confidence D, positive mode of regulation (421):
RIMS1, CITED1, LEF1, CCDC158, GAD1, TRIM71, LINC00543, BMI1, LHX8, SLC6A15, RPS2P24, IGF2BP1, MTUS2, HOXC13, FZD3, RUNX3, HMX3, TARID, MECOM, HOXD3, SRY, GBX1, PTPRG, BMPR1B, PROK2,
LINC01143, EPHA7, ZFHX4, LMO3, RAX, DRGX, IGF2, PCOLCE2, DACH1, FAM184A, Y_RNA.233, SLC10A4, LYPLA1P2, PRDM14, NEUROD2, MPP7, ADGRL2, GREB1, EVX1, LINC00237, ARX, NR2E1, HOXA7, CD69, ZIC1,
PRDM12, DLX6, PCSK1N, CELF2, LINC02084, TCF24, MSX2, ADRB1, ST8SIA6, HPGD, BMP3, C14orf39, HOPX, FOXG1, CXCL11, HOXD, IGF2BP3, PREX2, CRYM, NHLH2, LINC01391, NCR2, SPAG6, MIR9-1HG, SNORA18,
AC106786.1, OTX2, PKIB, RSRC1, MMP25, NEFM, HOXC4, FOXE1, NCRUPAR_1.1, TMEM255A, SFRP2, LIN28B, ELMOD1, PDLIM3, FEZF1, GATA3, CASZ1, XXBAC, RN7SKP260, EGLN3, NAV3, GATA4, AC013733.3, NPAS3, POU3F2,
DLX1, IL26, GSX2, PLAGL1, SFTA3, MGAT4D, PRDM6, TMEM178A, IRF8, LINC00682, PDX1, NRN1, SLFN13, EOMES, HOXB8, SKAP2, PCSK1, SATB2, ATRNL1, TOB2P1, PAX6, KLF14, SLC6A4, MCIDAS, MIR17HG,
FOXA1, NTNG2, LINC01116, ZDBF2, FOXB2, MSX1, C6orf141, DTNA, HOXB7, PDE4D, CD38, IRF4, EVX2, LINC01210, LEMD1, PAX9, GATM, AC009487.5, IKZF3, NFIB, CCND2, PODXL, HMX2, RASSF10, EMX2OS,
SYCP2L, EBF2, TMEM196, C11orf58, TLX1, HOXB6, FOXCUT, PANCR, KCNH5, PCDH10, HECW1, SLC30A3, LHX9, ZSWIM5, CLIC6, TMEFF2, GBX2, SOX17, RERG, HOXD13, MIR9, PTGER4, TIPE3, BARHL2, LHX5,
OLIG3, SPTSSB, ZNF782, HLF, TRMO, LHX6, CCNA1, TAL1, TBX4, ZIC5, ESRRG, MEIOB, BARHL1, LHX4, PAX2, VCAN, FOXB1, LYSMD2, CDX2, HOXC8, HOXB, RORB, NR3C2, TBX18, TAFA2,
HOXA3, CD24, ADGRV1, AC010980.2, EFNA5, CDKN2A, DLX4, CFAP53P1, ZIC4, AC008060.7, RPS7P5, CBX8, NEFL, SBSPON, SNCA, MIER3, NRG1, ROBO3, FTCDNL1, MIR6068, PPP1R14C, NEUROD1, PURG, SOX6, GPR160,
CTTNBP2, GAS2, ABCC9, NLGN1, NEUROG2, SP8, RHO, GRIA2, PRDM13, NPBWR1, FOXD3, EMX1, PAX5, POU6F2, EBF3, ZIC2, VSX1, PTHLH, CTD, SOBP, TLX3, LINC01385, CHRM3, PRPF31, LMO2,
PAUPAR, ACADL, CHD7, ALX1, MERTK, EN1, RAD21L1, ZFPM2, HOXA5, SEMA6A, OTULINL, LRFN5, POU4F1, NKX6, UCP1, HAGLR, PAX7, AC072061.2, AC005256.1, BCL11A, PGR, TNFRSF11A, BARX2, ABCB1, RSPO2,
AC009487.4, RPL23AP28, TRIM36, LINC01097, HOXC12, SLC32A1, DOCK3, RCN1, GNAL, PLA2G7, IFNA2, TFAP2B, CYP26B1, FENDRR, GLB1L3, SP9, LINC01117, ADCYAP1, SNX10, LINC01551, BHLHE22, HDAC9, SPTB, OTP, GATA6,
KCTD1, SORBS2, FRMD4B, SOX9, ONECUT2, PITX2, CCNJL, NKX2, HPSE2, PTPRO, ZNF608, FOXP2, LINC01475, HYMAI, MCOLN3, UNCX, LINC01096, DKK2, TLL1, SIX6, NR5A2, HAND1, GFI1, PLXDC2, SHISA3,
TCHH, GRHL3, POU4F2, PTPRZ1, SEMA3E, MCTP1, ERBB4, SLC25A3P1, FLT3, OTX1, SHH, ANKRD19P, ESR1, OSTM1, SKAP1-AS2, FOXN4, CHRM2, TBC1D30, LAMP5, HMGN1P4, NPNT, ERG, KRT27, SOX2OT_EXON4.1, MIR9-2HG,
SNORA31, CDC20B, LHX2, RNU6-1, SNTG1, CYP26A1, SIDT1, HHIP, HOXA4, CTXND1, SKAP1, LONRF2, RTN1, NRG4, COLCA1, PRPF8, HOXC6, MYRIP, C8orf34, DNAI3, SKOR1, WIF1, HOXB3, ASAH2, RNU7-1,
HAND2, PAQR9, SPX, RFX4, BSX, VSNL1, SLC4A10, VGLL2, LBX1, CASC15, SPECC1, TBX20, CACNB2, GJA3, CRYBG1, FAM47E, MNX1, SOX5, BTF3P10, CCDC140, AC079199.2, EYA4, ISM1, SLC6A20, SIM2,
FEZF2, TSLIG3B, MSC, DMRTA2, EPHA3, ALX3, RBM20, GSC, CTBS, HOXA, RNF220, LMX1A, ZPBP2, DBX1, ESRP1, LRP2, ATF3, HEY2, NCOA7, RP1, OLIG2

Transcription factor: PCGF2 (polycomb group ring finger 2)
